gamma-glutamyl transpeptidase deficiency
Homo sapiens, GenCC gene-disease validity submissions

Identifier: MONDO:0009285

Genes (1):
- GGT1 (gamma-glutamyltransferase 1): limited (autosomal recessive, Ambry Genetics); supportive (autosomal recessive, Orphanet) PMID:29483667; moderate (autosomal dominant, PanelApp Australia) PMID:23615310 PMID:29483667; limited (autosomal recessive, PanelApp Australia) PMID:23615310 PMID:29483667
